phosphatidylinositol phosphate binding (GO:1901981)
Caenorhabditis elegans, WormEnrichr library GO Molecular Function GeneRIF

Set type: genes linked to the term through PubMed papers that mention both

Genes (17):
- ced-1 (Cell death abnormality protein 1)
- cnt-1 (ANK_REP_REGION domain-containing protein;Arf-GAP with coiled-coil, ANK repeat and PH domain-containing protein 2;Truncated cnt-1)
- gon-2 (LSDAT_euk domain-containing protein;Transient receptor potential channel)
- gtl-1 (TRPM SLOG domain-containing protein)
- mig-14 (Protein wntless homolog)
- mtm-1 (Phosphatidylinositol-3,5-bisphosphate 3-phosphatase mtm-1)
- mtm-3 (Phosphatidylinositol-3,5-bisphosphate 3-phosphatase MTMR3)
- mtm-6 (Phosphatidylinositol-3,5-bisphosphate 3-phosphatase MTMR6;phosphatidylinositol-3,5-bisphosphate 3-phosphatase)
- mtm-9 (Myotubularin-related protein 9)
- rab-10 (Ras-related protein Rab-10)
- rab-5 (small monomeric GTPase)
- sorf-1 (Suppressor of organelle fusion 1)
- sorf-2 (Suppressor of organelle fusion 2)
- tbc-2 (PH domain-containing protein)
- unc-104 (Kinesin-like protein unc-104)
- unc-108 (Ras-related protein Rab-2)
- vps-34 (Phosphatidylinositol 3-kinase catalytic subunit type 3)
